Organism: Macaca mulatta
Source: Gene Ontology annotations
Aspect: biological process
Evidence codes: IEA electronic annotation

Genes annotated directly (2):
- CELSR2 (cadherin EGF LAG seven-pass G-type receptor 2): involved in, IEA
- NOG (noggin): involved in, IEA

Further genes annotated to more specific terms (1):
- SSBP3 (single stranded DNA binding protein 3)

GO term: neural plate anterior/posterior regionalization
The process that regulates the coordinated growth and differentiation that establishes the non-random anterior-posterior spatial arrangement of the neural plate.
Identifier: GO:0021999
Parent terms: is a anterior/posterior pattern specification; is a neural plate regionalization
Child terms with annotated genes: midbrain-hindbrain boundary initiation (1)
